Organism: Mus musculus
Source: singleCellBase
Tissue: Brain

Markers, PMID 31474569 (3):
C1qa C1qb Cx3cr1

Markers, PMID 32650816 (1):
- Dock2 (dedicator of cyto-kinesis 2)

Markers, PMID 32783944 (2):
Aif1, Cx3cr1

Cell type: Immune cells, Brain
Papers: Single-Cell Transcriptomics in Medulloblastoma Reveals Tumor-Initiating Progenitors and Oncogenic Cascades during Tumorigenesis and Relapse | DISC:a highly scalable and accurate inference of gene expression and structure for single-cell transcriptomes using semi-supervised deep learning | Single-Cell Profiling Shows Murine Forebrain Neural Stem Cells Reacquire a Developmental State when Activated for Adult Neurogenesis
